Gene set: thioesterase binding
Species: Homo sapiens
Database: Harmonizome dataset GO Molecular Function Annotations 2025
Description: Interacting selectively and non-covalently with any thioesterase enzyme. (Gene Ontology, GO_0031996)
Link: http://amigo.geneontology.org/amigo/term/GO:0031996
Set type: molecular function
Association: gene-molecular function associations from curated gene annotations
Measurement: association by literature curation

Genes (10):
ADRA2A, ARF6, CDC42, HAUS7, RNASE1, TANK, TRAF1, TRAF3, TRAF4, TRAF5
